PKNOX2 (PBX/knotted 1 homeobox 2)
Homo sapiens, ChEA3 tissue library, lymphatic

Content: genes co-expressed with the factor in samples of this tissue

Co-expressed genes (300):
DLK2, ENPP7P11, RP11-390M11.1, RP11-98J23.1, AP4S1, FTO, SLC37A2, PCDHGB8P, ZNF397, PEAK3, SMG1P7, NUTM2E, UNGP1, SEC14L4, AC105339.1, SLC36A3, HOATZ, SLC34A3, TAS2R13, RP11-775J23.2, TVP23A, RP11-820K3.3, RP11-355K23B.1, SAMD5, SH3GL1P2,
RP11-56B16.1, DACH2, MTND4P22, ABHD17AP4, SLC16A6P1, RP11-302B13.5, EGLN1P1, RP11-446E9.1, AC068044.1, RP11-753B7.2, ATP5MC2P4, POM121L8P, RP11-486O13.3, CTD-2555K7.3, CDC20B, KRT18P47, S100A11P1, USP12PY, RP11-1134I14.4, RPL12P11, PROK1, KRT18P36, DAND5, ICE2P2, PSMD7P1,
RP11-460N20.7, CTD-2207O23.10, CMTM5, TPTE2P6, RP13-228J13.8, C8orf34, UBE2V1P2, RP11-356C4.6, HS6ST1P1, RP11-172F4.2, SIRPAP1, RP1-13D10.3, FANCD2OS, HNRNPCP3, SUCLG2P2, RPS4XP13, RP11-543P15.1, BTNL8, BEND3P2, AC115617.2, HCG4P7, UBQLN4P1, HNRNPKP4, TAF1A, ADGRE3,
IGLC5, CENPUP2, CTD-3035D6.1, ACP4, SP3P, C11orf42, NDST4, ITLN1, SDHAP2, OLIG1, OLA1P2, KRTAP4-16, CASTOR3P, RAD51L3-RFFL, ZNF791, LRRN2, RP11-350J20.9, TADA2A, AC111200.2, FCHSD2, ZNF575, RP11-673D15.8, BMS1P9, RP5-979D14.1, CHRNB4,
TAS2R43, KLHL33, PTGES3L, NANOGNB, MYOZ3, AC006014.7, PROB1, ZSCAN2, RP11-153M7.3, RP11-737O24.3, C19orf73, TERB2, BRD4, HCN1, FAM227B, BANF1P3, CDKL4, GYG2P1, OBSCN-AS1, METTL16, LTO1, GLIPR1L2, GP5, CTD-3148I10.9, TMEM266,
MYH3, ZNF169, RP11-34P1.1, ZNF429, MDS2, ERICH1, SNHG28, TRPM2, RP11-169L17.3, MORC4, HERC2P8, TRIM56, RGPD4, HERC2P5, KCNH5, XKR9, JAK2, MTO1, RP11-386M24.4, LLPH, TCF23, TREH, CTD-2014B16.2, UNC5A, FBXL18,
LRP2BP, NKX3-2, AL049794.1, BSN, FAM178B, IPO7P1, RP5-837I24.1, GCLC, MAGEB10, AC006946.12, ZNF557, NPAP1P6, RP11-51L5.5, MICAL3, ARID1B, ZNF347, DTX2P1, TSPAN19, ZNF665, AC004951.5, TEP1, CTD-2021A8.3, TMEM268, YES1P1, RP11-174O3.3,
C6orf163, RILPL1, GOSR1, FNBP1P1, SEPTIN14, ODAPH, ADAMTS7P4, SERBP1P1, NUAK2, AC112497.1, BLOC1S3, KCNG1, CTB-134H23.3, AP005901.1, ACSM6, MAPK13, CEP104, ZNF587B, AP003068.18, GGNBP1, RBM14-RBM4, TLCD3B, CLEC4D, KBTBD12, LGI1,
DLG2, AC136289.1, WDFY4, MAK, ZNF555, PAX5, ASPHD2, CIITA, RPL41P2, OR2AS2P, BCRP2, CYP1A2, CRISP3, SLED1, NIPAL4, SCN2B, MARK2, SLC38A9, DDX25, CABP4, CYB561D1, RNFT2, OR56B1, BTBD6P1, ZNF766,
SLC29A4, AC009022.1, RP11-266L9.1, ZNF724, ABHD1, AP000295.9, RP11-81A1.8, AGBL1, ICOSLG, P2RX6, OTUD6A, AGO3, CTD-2245F17.3, RP11-628J14.1, HPS5, GPR37L1, TRIM41, CLEC4E, OTOG, RP11-166B2.1, NEDD4, GTF2IRD2, ZNF70, BCL2L14, TTN,
ZNF808, ZNF708, MTATP6P17, SLC24A4, LRRC37A4P, FMNL3, HYCC2, FAM216A, C10orf105, PRAG1, PRKD2, SLC6A17, OTUD3, CYSLTR1, RP11-192H23.4, CTC-559E9.6, AC004980.10, LINGO3, LRRC74B, PIK3C2B, ATP9B, COL19A1, TSLIG3C, TMEM121, OR2T35,
RP11-1305N21.3, FAM53B, RPL3L, MEIS2, HSP90AA4P, CYB5R5, FP325331.1, ZNF8, EP400, ZNF527, HLA-V, BMS1P11, PCDHB15, PANX2, AL023875.1, CASP16P, SULT1B1, IKZF3, PRR12, NHLRC4, TLE3, CIART, NIM1K, LOXL1, CLEC4F
